# ectoderm development

Organism: Danio rerio
Source: FishEnrichr library Phenotype GeneRIF
Set type: genes linked to the term through PubMed papers that mention both

Genes (11):
frzb, foxi1, gpc4, 192346, and1, akt1, tdgf1, wnt4, wnt5b, wls, wnt9a
